Pathway: NFG and proNGF binds to p75NTR
Species: Rattus norvegicus
Database: Reactome, Enrichment Map gene sets
Identifier: 10184955
Note: members projected from human orthologs

Genes (2):
- Ngf (nerve growth factor)
- Ngfr (nerve growth factor receptor)
